Organism: Gallus gallus
Source: Gene Ontology annotations
Aspect: biological process
Evidence codes: IEA electronic annotation

Genes annotated directly (1):
- PEX14 (peroxisomal biogenesis factor 14): involved in, IEA

GO term: peroxisome transport along microtubule
The directed movement of a peroxisome along a microtubule, mediated by motor proteins.
Identifier: GO:0036250
Parent terms: is a organelle transport along microtubule
